# antigen processing and presentation of endogenous peptide antigen via MHC class Ib (GO:0002476)

Organism: Homo sapiens
Source: miEAA, GO Annotations indirect mature

microRNAs (425):
hsa-miR-6848-3p, hsa-miR-6808-5p, hsa-miR-302d-3p, hsa-miR-34b-5p, hsa-miR-26a-5p, hsa-miR-329-3p, hsa-miR-4675, hsa-miR-6847-3p, hsa-miR-5682, hsa-miR-6832-3p, hsa-miR-6746-5p, hsa-miR-6883-5p, hsa-miR-518d-5p, hsa-miR-519a-5p, hsa-miR-6886-3p, hsa-miR-3689b-3p, hsa-miR-4517, hsa-miR-6825-5p, hsa-miR-4465, hsa-miR-29b-3p, hsa-miR-6848-5p, hsa-miR-4728-5p, hsa-miR-3617-3p, hsa-miR-3977, hsa-miR-557,
hsa-miR-6129, hsa-miR-200a-3p, hsa-miR-34c-5p, hsa-miR-5588-3p, hsa-miR-199a-3p, hsa-miR-211-5p, hsa-miR-141-5p, hsa-miR-4498, hsa-miR-6866-3p, hsa-miR-4314, hsa-miR-449c-5p, hsa-miR-8089, hsa-miR-182-5p, hsa-miR-548ax, hsa-miR-517-5p, hsa-miR-7162-3p, hsa-miR-6818-3p, hsa-miR-3941, hsa-miR-558, hsa-miR-7154-5p, hsa-miR-93-5p, hsa-miR-5088-5p, hsa-miR-302c-3p, hsa-miR-6089, hsa-miR-296-3p,
hsa-miR-6086, hsa-miR-204-5p, hsa-miR-593-3p, hsa-miR-5001-5p, hsa-miR-6824-3p, hsa-miR-1257, hsa-miR-4656, hsa-miR-449b-5p, hsa-miR-6840-3p, hsa-miR-510-5p, hsa-miR-3620-3p, hsa-miR-6871-3p, hsa-miR-3074-5p, hsa-miR-6847-5p, hsa-miR-6842-3p, hsa-miR-548ae-3p, hsa-miR-17-5p, hsa-miR-152-3p, hsa-miR-556-5p, hsa-miR-33b-5p, hsa-miR-4660, hsa-miR-668-5p, hsa-miR-541-3p, hsa-miR-6733-3p, hsa-miR-3129-5p,
hsa-miR-326, hsa-miR-34a-3p, hsa-miR-520d-3p, hsa-miR-3942-3p, hsa-miR-3652, hsa-miR-6822-5p, hsa-miR-3160-3p, hsa-miR-6504-3p, hsa-miR-767-5p, hsa-miR-30b-3p, hsa-miR-6771-5p, hsa-miR-3612, hsa-miR-124-3p, hsa-miR-610, hsa-miR-5692c, hsa-miR-34a-5p, hsa-miR-2114-5p, hsa-miR-520f-3p, hsa-miR-222-5p, hsa-miR-640, hsa-miR-20b-3p, hsa-miR-4511, hsa-miR-520c-3p, hsa-miR-3938, hsa-miR-2682-5p,
hsa-miR-520g-3p, hsa-miR-7977, hsa-miR-200c-3p, hsa-miR-450b-3p, hsa-miR-6849-3p, hsa-miR-526a-5p, hsa-miR-4649-3p, hsa-miR-6810-5p, hsa-miR-214-5p, hsa-miR-8062, hsa-miR-4768-5p, hsa-miR-4772-5p, hsa-miR-218-5p, hsa-miR-450a-2-3p, hsa-miR-6805-5p, hsa-miR-4780, hsa-miR-3691-3p, hsa-miR-3147, hsa-miR-520g-5p, hsa-miR-520c-5p, hsa-miR-6742-5p, hsa-miR-129-2-3p, hsa-miR-6884-5p, hsa-miR-519d-3p, hsa-miR-152-5p,
hsa-miR-6796-5p, hsa-miR-5787, hsa-miR-3613-3p, hsa-miR-500b-3p, hsa-miR-3714, hsa-miR-889-5p, hsa-miR-4510, hsa-miR-423-3p, hsa-miR-603, hsa-miR-106b-5p, hsa-miR-3135b, hsa-miR-4652-5p, hsa-miR-6856-3p, hsa-miR-6845-3p, hsa-miR-522-5p, hsa-miR-6815-3p, hsa-miR-330-5p, hsa-miR-8060, hsa-miR-6501-3p, hsa-miR-1234-3p, hsa-miR-373-3p, hsa-miR-520a-3p, hsa-miR-4524b-3p, hsa-miR-4478, hsa-miR-6876-3p,
hsa-miR-6857-5p, hsa-miR-3145-5p, hsa-miR-1278, hsa-miR-1249-5p, hsa-miR-6770-5p, hsa-miR-3660, hsa-miR-520b-3p, hsa-miR-519c-5p, hsa-miR-1193, hsa-miR-936, hsa-miR-485-5p, hsa-miR-6893-5p, hsa-miR-6823-5p, hsa-miR-20a-5p, hsa-miR-6778-3p, hsa-miR-5690, hsa-miR-636, hsa-miR-3680-3p, hsa-miR-1468-3p, hsa-miR-4697-3p, hsa-miR-4722-5p, hsa-miR-6780a-5p, hsa-miR-6895-3p, hsa-miR-31-5p, hsa-miR-7851-3p,
hsa-miR-4537, hsa-miR-615-3p, hsa-miR-5583-3p, hsa-miR-5692b, hsa-miR-6890-3p, hsa-miR-1915-3p, hsa-miR-5584-5p, hsa-miR-6821-3p, hsa-miR-302b-3p, hsa-miR-4257, hsa-miR-449a, hsa-miR-1268b, hsa-miR-6821-5p, hsa-miR-6809-3p, hsa-miR-6832-5p, hsa-miR-199b-3p, hsa-miR-378a-5p, hsa-miR-5684, hsa-miR-6878-3p, hsa-miR-24-3p, hsa-miR-8485, hsa-miR-6768-5p, hsa-miR-302a-3p, hsa-miR-6787-3p, hsa-miR-6780b-3p,
hsa-miR-4284, hsa-miR-3922-5p, hsa-miR-6756-5p, hsa-miR-1301-3p, hsa-miR-3191-3p, hsa-miR-6750-5p, hsa-miR-4684-5p, hsa-miR-197-3p, hsa-miR-372-3p, hsa-miR-7107-5p, hsa-miR-4492, hsa-miR-6854-5p, hsa-miR-548x-3p, hsa-miR-33a-5p, hsa-miR-1247-3p, hsa-miR-3672, hsa-miR-383-3p, hsa-miR-518e-5p, hsa-miR-605-3p, hsa-miR-1910-3p, hsa-miR-7152-5p, hsa-miR-650, hsa-miR-92a-3p, hsa-miR-1273h-5p, hsa-miR-26b-5p,
hsa-miR-139-3p, hsa-miR-490-3p, hsa-miR-4670-3p, hsa-miR-20b-5p, hsa-miR-4786-5p, hsa-let-7e-5p, hsa-miR-2110, hsa-miR-6833-3p, hsa-miR-3689a-3p, hsa-miR-383-5p, hsa-miR-6873-3p, hsa-miR-6843-3p, hsa-miR-10b-3p, hsa-miR-619-5p, hsa-miR-6720-3p, hsa-miR-3929, hsa-miR-4425, hsa-miR-183-5p, hsa-miR-3183, hsa-miR-760, hsa-miR-4768-3p, hsa-miR-6511a-5p, hsa-miR-5694, hsa-miR-623, hsa-miR-484,
hsa-miR-509-3p, hsa-miR-520h, hsa-miR-4493, hsa-miR-6817-3p, hsa-miR-30a-3p, hsa-miR-6764-5p, hsa-miR-30e-3p, hsa-miR-6128, hsa-miR-7846-3p, hsa-miR-548aj-3p, hsa-miR-1268a, hsa-miR-129-5p, hsa-miR-450b-5p, hsa-miR-4723-3p, hsa-miR-6864-3p, hsa-miR-6514-3p, hsa-miR-3191-5p, hsa-miR-548aq-3p, hsa-miR-518f-5p, hsa-miR-6879-3p, hsa-miR-5047, hsa-miR-1587, hsa-miR-29c-3p, hsa-miR-3692-3p, hsa-miR-491-5p,
hsa-miR-425-3p, hsa-miR-4801, hsa-miR-582-5p, hsa-miR-6829-5p, hsa-miR-95-5p, hsa-miR-665, hsa-miR-4726-3p, hsa-miR-4756-3p, hsa-miR-4276, hsa-miR-940, hsa-let-7c-5p, hsa-miR-6797-5p, hsa-miR-4731-3p, hsa-miR-6866-5p, hsa-miR-3622b-3p, hsa-miR-4505, hsa-miR-8082, hsa-miR-6884-3p, hsa-miR-3622b-5p, hsa-miR-4433a-3p, hsa-miR-1827, hsa-miR-1976, hsa-miR-6506-5p, hsa-miR-4741, hsa-miR-2467-3p,
hsa-miR-495-5p, hsa-miR-4302, hsa-miR-5089-5p, hsa-miR-626, hsa-miR-362-3p, hsa-miR-4787-3p, hsa-miR-153-3p, hsa-miR-6779-5p, hsa-miR-411-5p, hsa-miR-4293, hsa-miR-4534, hsa-miR-4716-5p, hsa-miR-6513-3p, hsa-miR-6777-5p, hsa-miR-7160-5p, hsa-miR-4772-3p, hsa-miR-762, hsa-miR-3144-5p, hsa-miR-7156-3p, hsa-miR-3175, hsa-miR-4327, hsa-miR-29a-3p, hsa-miR-6785-5p, hsa-miR-148b-3p, hsa-miR-455-3p,
hsa-miR-3620-5p, hsa-miR-5582-5p, hsa-miR-6736-3p, hsa-miR-6765-3p, hsa-miR-3192-5p, hsa-miR-7106-5p, hsa-miR-519b-5p, hsa-miR-10b-5p, hsa-miR-6764-3p, hsa-miR-6889-5p, hsa-miR-9-5p, hsa-miR-3151-5p, hsa-miR-448, hsa-miR-6499-5p, hsa-miR-5186, hsa-miR-4789-5p, hsa-miR-6773-3p, hsa-miR-548j-3p, hsa-miR-219b-5p, hsa-miR-339-5p, hsa-miR-10a-5p, hsa-miR-204-3p, hsa-miR-188-5p, hsa-miR-548ah-3p, hsa-miR-1304-3p,
hsa-miR-6130, hsa-miR-512-5p, hsa-miR-654-5p, hsa-miR-2392, hsa-miR-4524a-3p, hsa-miR-4707-3p, hsa-miR-143-5p, hsa-miR-4738-3p, hsa-miR-377-5p, hsa-miR-548ao-5p, hsa-miR-4472, hsa-miR-6769b-3p, hsa-miR-5006-3p, hsa-miR-103a-2-5p, hsa-miR-3151-3p, hsa-miR-5695, hsa-miR-150-5p, hsa-miR-6790-3p, hsa-miR-6799-5p, hsa-miR-6127, hsa-miR-324-3p, hsa-miR-504-3p, hsa-miR-4487, hsa-miR-186-3p, hsa-miR-548am-3p,
hsa-miR-129-1-3p, hsa-miR-30d-3p, hsa-miR-4755-5p, hsa-miR-6516-5p, hsa-miR-520e-3p, hsa-miR-6133, hsa-miR-3622a-3p, hsa-miR-149-3p, hsa-miR-6499-3p, hsa-miR-542-5p, hsa-miR-6513-5p, hsa-miR-200b-3p, hsa-miR-3689c, hsa-miR-3192-3p, hsa-miR-148a-3p, hsa-miR-7157-5p, hsa-miR-769-3p, hsa-miR-6846-5p, hsa-miR-3178, hsa-miR-1297, hsa-miR-4646-5p, hsa-miR-323b-3p, hsa-miR-9500, hsa-miR-523-5p, hsa-miR-1299,
hsa-miR-544b, hsa-miR-140-3p, hsa-miR-1306-5p, hsa-miR-122-5p, hsa-miR-6766-5p, hsa-miR-4743-5p, hsa-miR-4526, hsa-miR-507, hsa-miR-514a-5p, hsa-miR-6798-5p, hsa-miR-101-3p, hsa-miR-6728-5p, hsa-miR-6811-3p, hsa-miR-433-3p, hsa-miR-6800-3p, hsa-miR-518c-5p, hsa-miR-4310, hsa-miR-4430, hsa-miR-302e, hsa-miR-875-3p, hsa-miR-6126, hsa-miR-7110-3p, hsa-miR-548p, hsa-miR-628-5p, hsa-miR-4447
